Organism: Arabidopsis thaliana
Source: Gene Ontology annotations
Aspect: cellular component
Evidence codes: IDA direct assay

Genes annotated directly (3):
- AT2G46040 (ARID/BRIGHT AND ELM2 DNA-binding domain-containing protein): located in, IDA PMID:25057814
- DUO1 (myb-like HTH transcriptional regulator family protein): located in, IDA PMID:15694308
- MGH3 (male-gamete-specific histone H3): located in, IDA PMID:17555967

GO term: generative cell nucleus
The nucleus of the generative cell, a cell contained within the pollen grain that will divide to produce two haploid sperm cells.
Identifier: GO:0048555
Parent terms: is a nucleus
